Disease: developmental and epileptic encephalopathy 103
Species: Caenorhabditis elegans
Database: Alliance of Genome Resources disease annotations
Description: A developmental and epileptic encephalopathy characterized by onset of various types of seizures in the first year of life that has material basis in heterozygous mutation in the KCNC2 gene on chromosome 12q21.
Identifier: DOID:0070389
Synonyms: DEE103; early infantile epileptic encephalopathy 103; KCNC2-RELATED DISORDER
Parent terms: is a autosomal dominant disease; is a developmental and epileptic encephalopathy
Evidence codes: IEA electronic annotation

Associated genes (3):
- shw-1 (BTB domain-containing protein): implicated via orthology, IEA based on KCNC2 (Hsa)
- shw-3 (BTB domain-containing protein): implicated via orthology, IEA based on KCNC2 (Hsa)
- egl-36 (Potassium voltage-gated channel protein egl-36): implicated via orthology, IEA based on KCNC2 (Hsa)
